Nasonia vitripennis: curated Gene Ontology annotations
Source: UniProt-GOA
Evidence codes: IDA direct assay

mRNA cap binding (molecular function, GO:0098808)
- K7IM66 (Eukaryotic translation initiation factor 3 subunit D): enables, IDA PMID:27462815
